Organism: Danio rerio
Source: Gene Ontology annotations
Aspect: cellular component
Evidence codes: IBA biological aspect of ancestor; IEA electronic annotation

Genes annotated directly (5):
- zgc:113263 (zgc:113263): part of, IEA; IBA
- terf2ip (telomeric repeat binding factor 2, interacting protein): part of, IBA
- terf2 (telomeric repeat binding factor 2): part of, IBA
- tinf2 (TERF1 (TRF1)-interacting nuclear factor 2): part of, IEA; IBA
- acd: part of, IEA; IBA

GO term: shelterin complex
A nuclear telomere cap complex that is formed by the association of telomeric ssDNA- and dsDNA-binding proteins with telomeric DNA, and is involved in telomere protection and recruitment of telomerase. The complex is known to contain TERF1, TERF2, POT1, RAP1, TINF2 and ACD in mammalian cells, and Pot1, Tpz1, Rap1, Rif1, Rif2 and Taz1 in Saccharomyces. Taz1 and Rap1 (or their mammalian equivalents) form a dsDNA-binding subcomplex, Pot1 and Tpz1 form an ssDNA-binding subcomplex, and the two subcomplexes are bridged by Poz1, which acts as an effector molecule along with Ccq1.
Identifier: GO:0070187
Synonyms: Pot1 complex; Pot1-Tpz1 complex; telosome
Parent terms: is a nuclear telomere cap complex
